Phenotype: abnormal suprachiasmatic nucleus morphology
Species: Mus musculus
Database: Mouse Genome Informatics, Mammalian Phenotype annotations of single-gene genotypes
Description: any structural anomaly of an ovoid densely packed collection of small cells of the anterior hypothalamus lying close to the midline in a shallow impression of the optic chiasm; it receives input from the retina and influences neuroendocrine function
Identifier: MP:0008847
Parent terms: is a abnormal hypothalamic nucleus morphology

Genes whose perturbation gives this phenotype (4):
- Naglu (alpha-N-acetylglucosaminidase (Sanfilippo disease IIIB)): Naglu<tm1Efn>/Naglu<tm1Efn> PMID:17712420
- Opn4 (opsin 4 (melanopsin)): Opn4<tm4(DTA)Saha>/Opn4<tm4(DTA)Saha> PMID:18432195; Opn4<tm1Yau>/Opn4<tm4(DTA)Saha> PMID:18432195
- Rax (retina and anterior neural fold homeobox): Rax<ey1>/Rax<ey1> PMID:925203
- Tph2 (tryptophan hydroxylase 2): Tph2<tm1Pasq>/Tph2<tm1.1Pasq> PMID:23007167
